Transcription factor: BATF2 (basic leucine zipper ATF-like transcription factor 2)
Species: Homo sapiens
Database: ChEA3, Enrichr query co-occurrence library
Content: the 300 genes that most often appear with the factor in gene lists submitted for enrichment analysis

Co-occurring genes (296):
CXCL10 IFIT3 STAT1 RSAD2 IFIT2 OASL GBP4 ISG15 IFIT1 IFI44 OAS2 RTP4 GBP2 XAF1 IRF7 IRF1 CMPK2 USP18 PARP14 MX1 CD274 SEC14L2 IFIH1 PARP9 PSMB9
IFI35 OAS3 SAMD9L UBE2L6 GBP3 GBP5 DDX60 TNFSF10 ISG20 NLRC5 MX2 EPSTI1 ZBP1 DHX58 RIGI BST2 IFITM1 CCL5 OAS1 GBP1 SP110 IFI44L PARP12 STAT2 DTX3L
APOL6 PSMB8 HERC6 IFITM3 CCL2 IFI27 CXCL11 WARS1 SOCS1 IDO1 ICAM1 SLC15A3 TRIM21 IFI6 LGALS3BP HELZ2 IRF9 SEC14L3 CXCL9 CALHM6 NMI MLKL CASP1 RNF213 ATF3
SOCS3 TMEM140 TNFSF13B UBA7 CFB LAP3 PLSCR1 SERPING1 SECTM1 IL15RA EIF2AK2 IL1B HERC5 LGALS9 TRIM22 SAMHD1 SP100 LY6E ZNFX1 CD74 AURKB B2M CTSS IL6 TLR3
SLFN5 LAMP3 PML IFIT5 TNFAIP3 CASP4 THEMIS2 ETV7 PARP10 C3 TGM2 CD40 PSMB10 IL15 UBD SAMD9 PTGS2 AIM2 BIRC3 IL18BP CXCL2 CD38 SLAMF7 SLAMF8 APOL1
GBP6 IL1RN TNFAIP2 CIITA HOOK2 MT2A DDX60L UPP1 PSME2 IFITM2 CCL4 TNF FGL2 CCL8 IRF8 CD69 IFI16 CH25H EGR1 NT5C3A GCH1 CCR1 FBXO6 HOOK3 BCL3
MYD88 TDRD7 ZC3HAV1 DRAM1 ADM NAMPT PLAUR C2 HSH2D APOL3 TINAGL1 TLR2 CSRNP1 TENT5A PMAIP1 NFKBIZ TRIM14 LGALS13 GDF15 SERPINE1 IER3 PLAAT4 ADAR CXCL1 IL1A
STX11 NUPR1 GMPR CCRL2 TNFAIP6 LCN2 DLEC1 RNF19B SOD2 SP140 LMO2 FOS TRAF1 CXCL16 PIK3AP1 MOV10 DUSP5 KLF4 TRAFD1 CSF1 CEACAM1 CDKN1A GPR84 GADD45B INHBA
APOL2 IFI30 C1QB SERPINB9 JAK2 CD86 HECA IL7R TGFBI SELL NFKBIA ACOD1 CD83 C3AR1 EGR2 IRGM CFH TYMP RHBDF2 CD14 C1S ZFP36 CASP7 PHF11 GBP7
S100A8 IL4I1 NAPSA RASGRP3 BATF3 S100A9 CXCL3 FASN RELB DUSP6 CCR7 MAFF TRIM25 CXXC1 CX3CL1 THBS1 CTSC CD68 LAG3 PSME1 FYB1 TRIM5 CEBPB PLEKHA4 SIGLEC1
NEURL3 NPPC BHLHE40 MMP25 TNFRSF1B SLC38A1 MAP3K8 CYBB AIF1 EBI3 HBEGF TRANK1 TIMP1 CXCL8 TXNIP C1QA CSTB RGS1 TNFRSF14 NCOA7 ARID5A PPM1K HMOX1 PROCR PDCD1LG2
CPA4 PLEK NOD2 TAPBPL IL2RG VCAM1 CLEC7A BATF TAPBP SLC2A6 C1QC TFEC G0S2 PTX3 PNPT1 C1R FOSL1 HAPLN3 CLEC4E MPEG1 TLR1
